Organism: Homo sapiens
Source: Enrichr library Human Phenotype Ontology
Set type: genes associated with a phenotype
Resource: http://www.human-phenotype-ontology.org/

Genes (9):
AMT, GCSH, GLDC, GLYCTK, MMAA, MMAB, MMUT, PCCA, PCCB

Gene set: Hyperglycinemia (HP:0002154)
